# mantle zone of r1BM

Organism: Mus musculus (genes given as human orthologs)
Source: Harmonizome dataset Allen Brain Atlas Adult Mouse Brain Tissue Gene Expression Profiles
Set type: tissue
Association: gene-tissue associations by differential expression of gene across tissues
Measurement: gene expression by in situ hybridization

High expression (231):
RNF152 PAFAH1B3 SPA17 TWIST2 SPTLC3 C1QB OR4Q3 FGD5 CDC6 SPAG4 RGN SLC17A8 BARD1 AMPD3 UMOD TPH2 CHRNA5 SEC24A HCAR2 SLC22A3 SH2D1A ANKRD24 FAM47A ALDH1A1 FAM8A1
SHCBP1L LPAR1 PAX7 PDE3A AP2A1 SRFBP1 SLC25A13 SLC6A4 AP3B1 AMIGO3 DCC CDH8 ALDOC RNF111 TMC1 BBS4 CCL28 UBL3 REG3A ENPP5 AGMO MVD ARID1B ADH1C ROPN1L
TESPA1 PLOD2 VIPR2 CRYBA2 IFT70B CLCN5 RTP2 CD36 CACYBP PLOD1 RCAN3 NR1H4 MCRIP1 GIGYF1 CDS2 HTR1A TSSK4 GCH1 PDILT SLC6A1 SNX33 ACSL5 EGFLAM PAX3 SNRPD2
GLS BLOC1S4 EMX2 PDGFRL NECAP1 SLC46A2 CNTRL SERPINB7 NSUN4 USHBP1 SEPTIN3 HPS1 DPH2 PPP1R3D NDOR1 TRAPPC5 PRR5L INSL6 ODF4 SERGEF OMP NME1 USF2 CMA1 STEAP4
SLCO3A1 MCEMP1 IFIT1 HDAC6 EOGT KLHDC8A C14orf93 RTN4IP1 SNX6 ARHGEF6 TACR3 DDX3X RAD51 UBE3A ANKRD6 CSHL1 NME5 SHOC2 STAT6 NANOG TBC1D8B MAOB ATF4 PSME1 PBDC1
ITPK1 SLC6A3 NTF3 ALDH5A1 PLIN3 SLC18A2 PRKN VPS52 LRPAP1 SCG5 GALM DNLZ UBE2J1 PLGRKT EN1 TSC1 CLEC5A SLC35G2 DDC MMP23B CD69 RBSN SERPINA11 OR52H1 DDIAS
ETFB GMPS RELA FAM184A YWHAE RUSC2 COL11A1 CISH PTGER4 CHD2 ARHGEF15 ZBTB2 SPRYD3 NTRK1 CBFA2T2 IPO4 CHRDL1 ACRBP TUBGCP3 CERS2 CHD5 PGD TMLHE RGS5 MYOM3
NAA80 PPM1A MAB21L1 MAGEE1 TBCD MCCC1 NYX RS1 CCNH TRAP1 OAT PRDM9 CRAT CASTOR2 GPR142 DBX1 SPG7 OR1L8 CA3 FDFT1 RNF166 POU2AF3 RBM3 KRT84 PCDHAC1
SLC10A4 CORIN ATM SBK3 BRMS1L AKR1B1 TEX11 GUCY2F ATG9B SWSAP1 RASSF1 SOX5 OTP GTF3C1 CNR2 SH2D7 PHLPP2 SLC15A3 ARRDC3 UBP1 FBN1 TNFSF13 STARD10 CRISPLD2 ACP7
BAP1 PPARGC1A DNAJC25 BPNT1 PKD1L2 UGT8

Low expression (277):
GNRH1, VEGFC, NOC4L, RSF1, MED9, SKA1, FIRRM, CTSW, TNNI2, SERTAD1, CRYGB, GKN1, STPG3, SPIN4, CPLANE2, PKP2, ADAMTS13, FCRL1, GFER, PEX11G, GLIPR2, MOS, DRC5, TEN1, UNC13D,
IL5RA, FREY1, CTRC, OBP2B, OR52J3, SACK1A, ZNF580, APOA1, PFKFB1, ADAMDEC1, PPIL4, MMP10, HPD, ADAM2, RAB3D, GIMAP1-GIMAP5, METTL4, CEP152, CALHM6, GSTK1, IFI44L, PPP1R3G, FBXL14, OTUB2, CCDC122,
EIF1AD, GABRA5, NEK7, CHST9, TRIM45, RIBC1, FEZF2, LIPK, RTN4RL2, CCDC154, INSM1, VCPKMT, C1orf146, FURIN, FSTL4, ALOXE3, APOH, ARPP19, ZNF416, DYTN, HHIPL1, TTC13, GLMN, FBXO47, DNAH8,
ADAM18, ANGEL1, LHX2, TNFRSF25, XPA, MAD2L2, KRT39, OXT, ATP23, B9D1, CNOT6, AP4S1, TDRD6, CSAD, AHDC1, WDR76, PUS3, PGM5, LIMK1, ZFAND1, FAIM, UBA1, CIB4, SPATA4, RWDD3,
MCL1, ECHDC2, TMEM215, R3HDML, C19orf67, SLC60A2, COX7A1, NRTN, PIERCE2, CNKSR1, CTRB2, SEPTIN12, NUFIP2, TXK, SUN5, LHX6, ARB2A, CRTC1, RPS6KB1, ZNF287, CFAP96, CA7, SYCP1, ZNF502, S100A13,
KCNK4, REV1, ZBTB33, NQO1, GMEB2, QTRT2, GNG10, PHRF1, HERPUD2, DNHD1, SNUPN, TET3, CCDC12, SLK, GLP2R, KRT36, HRH3, PLEKHA4, RO60, PLCB2, IL40, COX18, DSCC1, HARBI1, CCDC175,
RCCD1, DBX2, CCDC148, MOCS3, MET, IGFN1, LARP7, OAS3, PRR15L, KIF2B, RTL3, ORC4, SCUBE1, RASL10A, WWC2, SLC12A9, POR, PLA2G4D, ATP4B, FAM81A, KCNG1, KRT34, SHLD2, FABP6, PCDHGC5,
ADIPOR1, MED13L, NCK1, PCDH8, RASEF, C11orf68, SHC4, NSD1, FAM90A1, CASP3, MRPL41, EIF5B, MTR, RILP, DENND4C, USP15, RNASEH2B, MRPS18C, SPP2, NOG, CARF, CENPI, SOST, TAS2R10, GOLGA2,
REM2, FAM131A, NASP, KLF8, NMNAT1, CATSPERB, CTSG, CSE1L, GABRR1, CWC25, CYSLTR2, KAT6A, MAGEB5, KLF10, CHD1, SH2D4B, TEX28, C2orf69, CERS6, GEMIN8, USP13, PHIP, RNASE11, NXPH2, CYRIB,
TFDP1, SLC16A7, ZNF583, C9orf50, TRIM6, SNIP1, SHBG, NOL4, SRSF7, KCNK5, OR51F2, BLVRB, MEF2A, SLC46A1, TSGA13, TP63, DNASE2B, MRRF, SLC25A16, TIPE2, PPDPF, CCDC9, MLEC, PPP3CA, HPGDS,
ITGB1BP2, TRIP6, PDS5B, TNFAIP8, SLC50A1, C1orf210, MOB3C, GCC2, CPB1, POLR1F, UBXN2B, ICAM5, RAB39B, MTX1, OR6F1, OXNAD1, HEATR3, KLHL40, NSMCE4A, IPMK, TMEM202, KCTD13, MDGA2, ORC6, KCTD2,
ROR2, MAFB
